Organism: Homo sapiens
Source: Enrichr library Rummagene kinases
Set type: gene sets mined from supplementary tables of open-access papers
Resource: https://rummagene.com/

Genes (32):
ACRBP AQP1 ASAP2 ASCC2 ATP1B2 BCL2L1 DCAF12 DIPK1B FAM124A FBXO7 GYPC IFIT1 IFIT1B ITGB3 ITGB5 LTBP1 MARCHF8 NFIX NRGN PVALB RGS6 SEC14L5 SFRP2 SMIM5 TAL1
TENT5C TGFB1I1 TMOD1 TREML1 TRIM58 TSPAN5 YBX3

Gene set: PMC10337180-13195 2023 1242 MOESM2 ESM.pdf-2-STRADB STRADB
Study: PMC10337180
